# dTTP biosynthetic process

Organism: Gallus gallus
Source: Gene Ontology annotations
Aspect: biological process
Evidence codes: IBA biological aspect of ancestor; IEA electronic annotation

The chemical reactions and pathways resulting in the formation of dTTP, deoxyribosylthymine triphosphate.

Genes annotated directly (2):
- NME3 (NME/NM23 nucleoside diphosphate kinase 3): involved in, IEA
- CMPK2 (cytidine/uridine monophosphate kinase 2): involved in, IBA

Identifier: GO:0006235
Synonyms: dTTP anabolism; dTTP biosynthesis; dTTP formation; dTTP synthesis
Parent terms: is a deoxyribonucleoside triphosphate biosynthetic process; is a pyrimidine deoxyribonucleoside triphosphate biosynthetic process; is a pyrimidine deoxyribonucleotide biosynthetic process; is a dTTP metabolic process
